Cerebral cortical hemiatrophy
Homo sapiens, DisGeNET, all sources

UMLS: C4022153
Class: Disease or Syndrome

Score 0.1 to 0.3 (6):
- ACTB (actin beta)
- ACTG1 (actin gamma 1)
- MYO5A (myosin VA)
- TCTN3 (tectonic family member 3)
- MBTPS2 (membrane bound transcription factor peptidase, site 2)
- EHMT1 (euchromatic histone lysine methyltransferase 1)
